protein phosphatase activator activity
Drosophila melanogaster, Gene Ontology annotations

Binds to and increases the activity of a protein phosphatase.

Identifier: GO:0072542
Parent terms: is a phosphatase activator activity; is a protein phosphatase regulator activity
Child terms with annotated genes: protein tyrosine phosphatase activator activity (3)
Aspect: molecular function
Evidence codes: IBA biological aspect of ancestor; TAS traceable author statement

Genes annotated directly (1):
- Cnep1r1 (CTD nuclear envelope phosphatase 1 regulatory subunit 1): enables, TAS (has input Dd) PMID:34313336

Genes annotated directly: enables, IBA (5):
wrd, wdb, CG9578, flfl, CG32568

Further genes annotated to more specific terms (3):
CG8509, Ptpa, CG2104
